PMC3470785-NIHMS377161-supplement-14.pdf-416-KCNIP3 KCNIP3
Homo sapiens, Enrichr library Rummagene transcription factors

Study: PMC3470785
Set type: gene sets mined from supplementary tables of open-access papers
Resource: https://rummagene.com/

Genes (30):
- PDCD7 (programmed cell death 7)
- PHF12 (PHD finger protein 12)
- TUBD1 (tubulin delta 1)
- EOMES (eomesodermin)
- LARP1B (La ribonucleoprotein 1B)
- ZNF207 (zinc finger protein 207)
- RAB11FIP1 (RAB11 family interacting protein 1)
- BRWD1 (bromodomain and WD repeat domain containing 1)
- GALNT4 (polypeptide N-acetylgalactosaminyltransferase 4)
- COX19 (cytochrome c oxidase assembly factor COX19)
- STON1 (stonin 1)
- STON1-GTF2A1L (STON1-GTF2A1L readthrough)
- CTLA4 (cytotoxic T-lymphocyte associated protein 4)
- CIP2A (cellular inhibitor of PP2A)
- DDX55 (DEAD-box helicase 55)
- ARFGEF3 (ARFGEF family member 3)
- FGF11 (fibroblast growth factor 11)
- IRAK2 (interleukin 1 receptor associated kinase 2)
- RAVER2 (ribonucleoprotein, PTB binding 2)
- DMRT3 (doublesex and mab-3 related transcription factor 3)
- NTF4 (neurotrophin 4)
- POC1B-GALNT4 (POC1B-GALNT4 readthrough)
- AARS2 (alanyl-tRNA synthetase 2, mitochondrial)
- RBM33 (RNA binding motif protein 33)
- JCAD (junctional cadherin 5 associated)
- DMGDH (dimethylglycine dehydrogenase)
- USP28 (ubiquitin specific peptidase 28)
- KLK4 (kallikrein related peptidase 4)
- ATF7IP (activating transcription factor 7 interacting protein)
- CAMK2D (calcium/calmodulin dependent protein kinase II delta)
